Organism: Homo sapiens
Source: MSigDB 2026.2.Hs, Human Phenotype Ontology

Members (37):
ACD, ACP5, ADA, AK2, ATM, CDCA7, CREBBP, CTC1, DKC1, DNMT3B, EP300, EPG5, EXTL3, FOXN1, FRAS1, HELLS, IL2RG, JAK3, NHP2, NOP10, NPM1, PARN, PTEN, RAG1, RAG2,
RMRP, RTEL1, SMARCAL1, TBCE, TERC, TERT, TINF2, TYMS, UHRF1, USB1, WRAP53, ZBTB24

Gene list: HP_CELLULAR_IMMUNODEFICIENCY
Cellular immunodeficiency. An immunodeficiency characterized by defective cell-mediated immunity or humoral immunity. [http://www.dictionary.com/browse/cellular-immunodeficiency]
Exact source: HP:0005374
